Set: GOBP_REGULATION_OF_TRANSFORMING_GROWTH_FACTOR_BETA_PRODUCTION
Species: Homo sapiens
Database: MSigDB 2026.2.Hs, GO biological process
Description: regulation of transforming growth factor beta production
Exact source: GO:0071634

Members (33):
ATP6AP2, FERMT1, SMAD4, SERPINB7, HIF1A, LGALS9, IL37, CD46, MIR149, CD24, BMPR1A, MYB, THBS1, KLF15, TSKU, FURIN, IL13RA2, GATA6, LILRB1, CD200, IL13, FN1, SERPINF2, SMAD3, XCL1,
TYROBP, LUM, FBLN1, CREB1, TGFB2, LAPTM4B, PTGS2, TMEM219
